Cell type: CD3/CD28-stimulated T cell, Blood
Species: Homo sapiens
Database: CellMarker 2.0
Papers: No detectable alloreactive transcriptional responses under standard sample preparation conditions during donor-multiplexed single-cell RNA sequencing of peripheral blood mononuclear cells. BMC biology 2021 (PMID 33472616)
Tissue: Blood
Condition: normal

Marker genes (1):
- ENO1 (enolase 1): experiment (PMID 33472616)
